Organism: Homo sapiens
Source: Enrichr library Pfam InterPro Domains
Set type: genes whose proteins contain a domain or belong to a family
Resource: ftp://ftp.ebi.ac.uk/pub/databases/interpro/

Genes (12):
CXXC1, CXXC4, CXXC5, DNMT1, FBXL19, IPR002857, KDM2A, KDM2B, KMT2A, MBD1, MLL4, TET1

Set: Znf CXXC
